# Progressive symmetric erythrokeratodermia ORPHA:316

Organism: Homo sapiens
Source: Enrichr library Orphanet Augmented 2021
Set type: genes associated with a disease
Resource: http://www.orphadata.org/

Genes (104):
- KRT83 (keratin 83)
- BDKRB2 (bradykinin receptor B2)
- LCE2D (late cornified envelope 2D)
- GJB3 (gap junction protein beta 3)
- CLDN1 (claudin 1)
- RHBDF1 (rhomboid 5 homolog 1)
- SPRR1B (small proline rich protein 1B)
- RNASE7 (ribonuclease A family member 7)
- LAMB3 (laminin subunit beta 3)
- PPP1R13L (protein phosphatase 1 regulatory subunit 13 like)
- KLK5 (kallikrein related peptidase 5)
- ITGA3 (integrin subunit alpha 3)
- LCE3E (late cornified envelope 3E)
- GJB4 (gap junction protein beta 4)
- SPRR2G (small proline rich protein 2G)
- LIPK (lipase family member K)
- SCEL (sciellin)
- DUOXA1 (dual oxidase maturation factor 1)
- CRCT1 (cysteine rich C-terminal 1)
- LCE3D (late cornified envelope 3D)
- PSORS1C1 (psoriasis susceptibility 1 candidate 1)
- CWH43 (cell wall biogenesis 43 C-terminal homolog)
- PSAPL1 (prosaposin like 1)
- CALML3 (calmodulin like 3)
- CDSN (corneodesmosin)
- CST6 (cystatin E/M)
- TRIM29 (tripartite motif containing 29)
- CA12 (carbonic anhydrase 12)
- SERPINB7 (serpin family B member 7)
- LORICRIN (loricrin cornified envelope precursor protein)
- LGALS7B (galectin 7B)
- LCE5A (late cornified envelope 5A)
- TRPM4 (transient receptor potential cation channel subfamily M member 4)
- MUCL1 (mucin like 1)
- SERPINB5 (serpin family B member 5)
- KRTDAP (keratinocyte differentiation associated protein)
- S100A7 (S100 calcium binding protein A7)
- CALML5 (calmodulin like 5)
- KDSR (3-ketodihydrosphingosine reductase)
- SLURP1 (secreted LY6/PLAUR domain containing 1)
- S100A16 (S100 calcium binding protein A16)
- LCE1D (late cornified envelope 1D)
- KPRP (keratinocyte proline rich protein)
- FOXN1 (forkhead box N1)
- ADGRF4 (adhesion G protein-coupled receptor F4)
- SDR9C7 (short chain dehydrogenase/reductase family 9C member 7)
- ALOXE3 (arachidonate epidermal lipoxygenase 3)
- SDR16C5 (short chain dehydrogenase/reductase family 16C member 5)
- NECTIN4 (nectin cell adhesion molecule 4)
- GJB5 (gap junction protein beta 5)
- CLCA2 (chloride channel accessory 2)
- SPRR2E (small proline rich protein 2E)
- S100A14 (S100 calcium binding protein A14)
- KRT80 (keratin 80)
- RHOD (ras homolog family member D)
- LPIN3 (lipin 3)
- PSORS1C2 (psoriasis susceptibility 1 candidate 2)
- S100A2 (S100 calcium binding protein A2)
- LCE1E (late cornified envelope 1E)
- C6orf132 (chromosome 6 open reading frame 132)
- KRT6B (keratin 6B)
- ADIRF (adipogenesis regulatory factor)
- PERP (p53 apoptosis effector related to PMP22)
- LCE2A (late cornified envelope 2A)
- LCE1B (late cornified envelope 1B)
- KPLCE (KPRP N-terminal and LCE C-terminal like protein)
- LCE1A (late cornified envelope 1A)
- HR (HR lysine demethylase and nuclear receptor corepressor)
- LCE1F (late cornified envelope 1F)
- FAM25A (family with sequence similarity 25 member A)
- LCE2B (late cornified envelope 2B)
- KRT6A (keratin 6A)
- LCE2C (late cornified envelope 2C)
- SERPINB12 (serpin family B member 12)
- SULT2B1 (sulfotransferase family 2B member 1)
- KRT77 (keratin 77)
- SDC4 (syndecan 4)
- EMP2 (epithelial membrane protein 2)
- IL36RN (interleukin 36 receptor antagonist)
- DSG1 (desmoglein 1)
- KRT78 (keratin 78)
- WFDC5 (WAP four-disulfide core domain 5)
- IVL (involucrin)
- EPN3 (epsin 3)
- KRT6C (keratin 6C)
- KRT17 (keratin 17)
- SFN (stratifin)
- PKP1 (plakophilin 1)
- LCE1C (late cornified envelope 1C)
- GRHL3 (grainyhead like transcription factor 3)
- KRT14 (keratin 14)
- SYT8 (synaptotagmin 8)
- TMEM54 (transmembrane protein 54)
- PKP3 (plakophilin 3)
- SPRR4 (small proline rich protein 4)
- LY6D (lymphocyte antigen 6 family member D)
- BTC (betacellulin)
- SBSN (suprabasin)
- LCE6A (late cornified envelope 6A)
- KRT15 (keratin 15)
- ALDH3B2 (aldehyde dehydrogenase 3 family member B2)
- KRT16 (keratin 16)
- PGLYRP3 (peptidoglycan recognition protein 3)
- LGALS7 (galectin 7)
